Organism: Homo sapiens
Source: Harmonizome dataset GO Biological Process Annotations 2023
Set type: biological process
Association: gene-biological process associations from curated gene annotations
Measurement: association by literature curation

Genes (145):
- TRPV4 (transient receptor potential cation channel subfamily V member 4)
- SPTA1 (spectrin alpha, erythrocytic 1)
- GAS2L1 (growth arrest specific 2 like 1)
- ACTL8 (actin like 8)
- TPM1 (tropomyosin 1)
- GAS2L2 (growth arrest specific 2 like 2)
- GHRL (ghrelin and obestatin prepropeptide)
- HIP1R (huntingtin interacting protein 1 related)
- MYO7B (myosin VIIB)
- VIL1 (villin 1)
- CNN1 (calponin 1)
- RUFY3 (RUN and FYVE domain containing 3)
- PROX1 (prospero homeobox 1)
- MAD2L2 (mitotic arrest deficient 2 like 2)
- MYO5A (myosin VA)
- ARHGAP12 (Rho GTPase activating protein 12)
- GHSR (growth hormone secretagogue receptor)
- CORO6 (coronin 6)
- CORO1C (coronin 1C)
- SH3KBP1 (SH3 domain containing kinase binding protein 1)
- BAIAP2L1 (BAR/IMD domain containing adaptor protein 2 like 1)
- FLII (FLII actin remodeling protein)
- BAIAP2 (BAR/IMD domain containing adaptor protein 2)
- CAPG (capping actin protein, gelsolin like)
- MYO19 (myosin XIX)
- COBL (cordon-bleu WH2 repeat protein)
- NEB (nebulin)
- GAS2 (growth arrest specific 2)
- ARPC4 (actin related protein 2/3 complex subunit 4)
- MNMIP1 (manchette microtubule inner protein 1)
- TPM4 (tropomyosin 4)
- FLNA (filamin A)
- DLG1 (discs large MAGUK scaffold protein 1)
- NRAP (nebulin related anchoring protein)
- MYO15A (myosin XVA)
- RHOF (ras homolog family member F, filopodia associated)
- RND1 (Rho family GTPase 1)
- AVIL (advillin)
- MYO6 (myosin VI)
- GSN (gelsolin)
- WHAMM (WASP homolog associated with actin, golgi membranes and microtubules)
- NOSTRIN (nitric oxide synthase trafficking)
- AIF1 (allograft inflammatory factor 1)
- POF1B (POF1B actin binding protein)
- EFS (embryonal Fyn-associated substrate)
- SERPINB8 (serpin family B member 8)
- PLS3 (plastin 3)
- PLA2G1B (phospholipase A2 group IB)
- ACTN1 (actinin alpha 1)
- TTN (titin)
- CGNL1 (cingulin like 1)
- BIN3 (bridging integrator 3)
- ARHGAP25 (Rho GTPase activating protein 25)
- EPS8 (EGFR pathway substrate 8, signaling adaptor)
- MYO1A (myosin IA)
- CARMIL2 (capping protein regulator and myosin 1 linker 2)
- CDC42EP2 (CDC42 effector protein 2)
- ABI2 (abl interactor 2)
- WAS (WASP actin nucleation promoting factor)
- LMOD3 (leiomodin 3)
- LMOD2 (leiomodin 2)
- ALDOA (aldolase, fructose-bisphosphate A)
- BCAR1 (BCAR1 scaffold protein, Cas family member)
- SHROOM2 (shroom family member 2)
- KASH5 (KASH domain containing 5)
- CDC42 (cell division cycle 42)
- SHROOM4 (shroom family member 4)
- MYO1E (myosin IE)
- MCU (mitochondrial calcium uniporter)
- FAT1 (FAT atypical cadherin 1)
- SPIRE2 (spire type actin nucleation factor 2)
- ELMO2 (engulfment and cell motility 2)
- PPP1R9A (protein phosphatase 1 regulatory subunit 9A)
- LCP1 (lymphocyte cytosolic protein 1)
- INPPL1 (inositol polyphosphate phosphatase like 1)
- CNN2 (calponin 2)
- TAGLN2 (transgelin 2)
- SAMD14 (sterile alpha motif domain containing 14)
- DMTN (dematin actin binding protein)
- TPM2 (tropomyosin 2)
- MYO7A (myosin VIIA)
- RFLNA (refilin A)
- TLE6 (TLE family member 6, subcortical maternal complex member)
- WIPF1 (WAS/WASL interacting protein family member 1)
- ERMN (ermin)
- XIRP1 (xin actin binding repeat containing 1)
- RFLNB (refilin B)
- TAGLN3 (transgelin 3)
- MYO1C (myosin IC)
- OOEP (oocyte expressed protein)
- CASS4 (Cas scaffold protein family member 4)
- MARCKS (myristoylated alanine rich protein kinase C substrate)
- EMP2 (epithelial membrane protein 2)
- CLRN1 (clarin 1)
- RAC2 (Rac family small GTPase 2)
- ENAH (ENAH actin regulator)
- NEDD9 (neural precursor cell expressed, developmentally down-regulated 9)
- XIRP2 (xin actin binding repeat containing 2)
- MARCKSL1 (MARCKS like 1)
- ARHGEF2 (Rho/Rac guanine nucleotide exchange factor 2)
- PLS1 (plastin 1)
- HCLS1 (hematopoietic cell-specific Lyn substrate 1)
- SH3BP1 (SH3 domain binding protein 1)
- RHOG (ras homolog family member G)
- MYO1B (myosin IB)
- ZBED3 (zinc finger BED-type containing 3)
- ACTC1 (actin alpha cardiac muscle 1)
- SPIRE1 (spire type actin nucleation factor 1)
- DSTN (destrin, actin depolymerizing factor)
- TPM3 (tropomyosin 3)
- DBN1 (drebrin 1)
- KHDC3L (KH domain containing 3 like, subcortical maternal complex member)
- ABI1 (abl interactor 1)
- DPYSL3 (dihydropyrimidinase like 3)
- CARMIL1 (capping protein regulator and myosin 1 linker 1)
- NLRP5 (NLR family pyrin domain containing 5)
- CORO1B (coronin 1B)
- CD2AP (CD2 associated protein)
- MYO1F (myosin IF)
- GAS2L3 (growth arrest specific 2 like 3)
- RAC3 (Rac family small GTPase 3)
- SCIN (scinderin)
- RAC1 (Rac family small GTPase 1)
- MYO5C (myosin VC)
- PRSS8 (serine protease 8)
- MYO5B (myosin VB)
- CNN3 (calponin 3)
- PPP1R9B (protein phosphatase 1 regulatory subunit 9B)
- MYO1G (myosin IG)
- VILL (villin like)
- HIP1 (huntingtin interacting protein 1)
- LMOD1 (leiomodin 1)
- SHROOM3 (shroom family member 3)
- CORO1A (coronin 1A)
- ACTA1 (actin alpha 1, skeletal muscle)
- SVIL (supervillin)
- TCAP (titin-cap)
- EVL (Enah/Vasp-like)
- WASL (WASP like actin nucleation promoting factor)
- NEBL (nebulette)
- MYO1D (myosin ID)
- ELMO3 (engulfment and cell motility 3)
- MYO1H (myosin IH)
- ELMO1 (engulfment and cell motility 1)
- BAIAP2L2 (BAR/IMD domain containing adaptor protein 2 like 2)

Set: actin filament organization
A process that is carried out at the cellular level which results in the assembly, arrangement of constituent parts, or disassembly of cytoskeletal structures comprising actin filaments. Includes processes that control the spatial distribution of actin filaments, such as organizing filaments into meshworks, bundles, or other structures, as by cross-linking. (Gene Ontology, GO_0007015)
Link: http://amigo.geneontology.org/amigo/term/GO_0007015
